Organism: Drosophila melanogaster
Source: Gene Ontology annotations
Aspect: molecular function
Evidence codes: ISM sequence model

Genes annotated directly (8):
- tRNA:Leu-CAG-1-2 (transfer RNA:Leucine-CAG 1-2): enables, ISM PMID:26673694
- tRNA:Leu-CAG-1-5 (transfer RNA:Leucine-CAG 1-5): enables, ISM PMID:26673694
- tRNA:Leu-CAG-1-7 (transfer RNA:Leucine-CAG 1-7): enables, ISM PMID:26673694
- tRNA:Leu-CAG-1-8 (transfer RNA:Leucine-CAG 1-8): enables, ISM PMID:26673694
- tRNA:Leu-CAG-1-3 (transfer RNA:Leucine-CAG 1-3): enables, ISM PMID:26673694
- tRNA:Leu-CAG-1-1 (transfer RNA:Leucine-CAG 1-1): enables, ISM PMID:26673694
- tRNA:Leu-CAG-1-6 (transfer RNA:Leucine-CAG 1-6): enables, ISM PMID:26673694
- tRNA:Leu-CAG-1-4 (transfer RNA:Leucine-CAG 1-4): enables, ISM PMID:26673694

GO term: CUG codon-amino acid adaptor activity
A triplet codon-amino acid adaptor activity that recognizes a CUG codon.
Identifier: GO:0033420
Synonyms: CTG codon-amino acid adaptor activity
Parent terms: is a triplet codon-amino acid adaptor activity
